Organism: Rattus norvegicus
Source: Gene Ontology annotations
Aspect: biological process
Evidence codes: IBA biological aspect of ancestor; ISO sequence orthology

Genes annotated directly (3):
- RT1-A2 (RT1 class Ia, locus A2): involved in, IBA; ISO
- RT1-CE5 (RT1 class I, locus CE5): involved in, ISO
- RT1-M3-1 (RT1 class Ib, locus M3, gene 1): involved in, ISO

Genes annotated directly: involved in, IBA (10):
Azgp1, H2-m10.6l, H60al, LOC120093164, Raet1l, Raet1ll1, RT1-A, RT1-M1-5, RT1-M2, RT1-M6-2

Further genes annotated to more specific terms (1):
Tap2

GO term: antigen processing and presentation of endogenous peptide antigen via MHC class Ib
The process in which an antigen-presenting cell expresses a peptide antigen of endogenous origin on its cell surface in association with an MHC class Ib protein complex. The peptide is typically a fragment of a larger endogenous protein which has been degraded within the cell. Class Ib here refers to non-classical class I molecules, such as those of the HLA-E gene family.
Identifier: GO:0002476
Synonyms: endogenous peptide antigen processing and presentation via MHC class Ib
Parent terms: is a antigen processing and presentation of peptide antigen via MHC class Ib; is a antigen processing and presentation of endogenous peptide antigen
Child terms with annotated genes: antigen processing and presentation of endogenous peptide antigen via MHC class Ib via ER pathway (2)
